Organism: Mus musculus
Source: Mouse Genome Informatics, Mammalian Phenotype annotations of single-gene genotypes

Genes whose perturbation gives this phenotype (7):
- Jarid2 (jumonji and AT-rich interaction domain containing 2): Jarid2<Gt(ROSA)1Gel>/Jarid2<Gt(ROSA)1Gel> PMID:10807864
- Myl2 (myosin, light polypeptide 2, regulatory, cardiac, slow): Myl2<tm1(Hand1)Tana>/Myl2<+> PMID:15143159
- Ryr1 (ryanodine receptor 1, skeletal muscle): Ryr1<tm1.1Dhm>/Ryr1<tm1.1Dhm> PMID:18003898
- Epor (erythropoietin receptor): Epor<tm1Jae>/Epor<tm1Jae> PMID:10409505
- Fgfr2 (fibroblast growth factor receptor 2): Fgfr2<tm3Dsn>/Fgfr2<tm3Dsn> PMID:16687131
- Sall4 (spalt like transcription factor 4): Sall4<Gt(XE027)Byg>/Sall4<+> PMID:16380715
- Epo (erythropoietin): Epo<tm1Jae>/Epo<tm1Jae> PMID:10409505

Phenotype: abnormal interventricular groove morphology
any structural anomaly of the indentation dividing the two ventricles, comprised of the sulcus interventricularis anterior and the sulcus interventricularis posterior
Identifier: MP:0004032
Synonyms: abnormal interventricular sulcus morphology
Parent terms: is a abnormal heart ventricle morphology
